Organism: Homo sapiens
Source: Harmonizome dataset GO Biological Process Annotations 2015
Set type: biological process

Genes (19):
ABCC1 ABCD4 AMN CBLIF CD320 CTRB2 CUBN LMBRD1 MMAA MMAB MMACHC MMADHC MMUT MTR MTRR PRSS1 PRSS3 TCN1 TCN2

Gene set: cobalamin metabolic process
The chemical reactions and pathways involving cobalamin (vitamin B12), a water-soluble vitamin characterized by possession of a corrin nucleus containing a cobalt atom. (Gene Ontology, GO_0009235)
Link: http://amigo.geneontology.org/amigo/term/GO:0009235
